# HP_TOE_SYNDACTYLY

Organism: Homo sapiens
Source: MSigDB 2026.2.Hs, Human Phenotype Ontology

Toe syndactyly. Webbing or fusion of the toes, involving soft parts only or including bone structure. Bony fusions are referred to as \bony\ Syndactyly if the fusion occurs in a radio-ulnar axis. Fusions of bones of the toes in a proximo-distal axis are referred to as \Symphalangism\. [https://orcid.org/0000-0002-0736-9199]

Members (258):
ADNP, ALDH1A2, AP1G1, APC, APC2, ARCN1, ARHGAP31, ARL6IP6, ARMC9, ATP6V1B2, ATP9A, B3GLCT, BBS7, BCOR, BCR, BHLHA9, BMP2, BMP4, BMPR1B, BMS1, BRCA1, BRCA2, BRD4, BRIP1, CACNA1C,
CAMTA1, CCNQ, CD96, CDC45, CDH3, CEP120, CEP55, CERT1, CILK1, CKAP2L, CLCF1, CNOT2, CNTNAP1, CPLANE1, CREBBP, CRKL, CRNKL1, CSGALNACT1, CTCF, CUL4B, DACT1, DDX11, DDX6, DEAF1, DHCR7,
DLL4, DONSON, DYNC2H1, DYNC2I1, DYNC2I2, DYNC2LI1, DYRK1A, EBF3, EBP, EFNB1, EN1, EP300, ERCC4, ESCO2, FAAP100, FANCA, FANCB, FANCC, FANCD2, FANCE, FANCF, FANCG, FANCI, FANCL, FANCM,
FAT4, FBXO11, FBXW11, FDFT1, FEM1B, FGF10, FGF16, FGF9, FGFR1, FGFR2, FGFR3, FIG4, FLI1, FLNA, FRAS1, FREM2, GABRA3, GDF5, GJA1, GLI3, GNA11, GNE, GPC3, GPC4, GRIP1,
GTF3C3, H3-3A, H4C9, HDAC4, HDAC8, HEPHL1, HOXD13, HYAL2, IFT140, IFT172, IFT43, IFT80, IL11RA, IQCE, IQSEC2, IRF6, ITGB4, ITPR1, JARID2, JKAMP, KCNJ2, KCNJ5, KCTD1, KDM5A, KDM6B,
KIAA0753, KIF7, KMT2A, KMT2B, LEF1, LMBR1, LRP4, LRRC8C, MAB21L2, MAD2L2, MAN1B1, MAP3K20, MAPK1, MAPRE2, MAU2, MCTP2, MECP2, MED25, MEF2C, MEGF8, MEIS2, MIR17HG, MRPS28, MYCN, MYH8,
MYRF, NBN, NECTIN1, NECTIN4, NEDD4L, NEK9, NIPBL, NOG, NR4A2, NSD1, NSDHL, NSUN2, NXN, OTUD6B, PALB2, PDE6D, PHGDH, PHIP, PIGY, PIK3CA, PLAAT3, PLEC, POLR3A, POLR3GL, PORCN,
PRKD1, PSAT1, PSMD12, PUF60, PUM1, RAB23, RAD21, RAD51, RAD51C, RAI1, RALA, RBBP8, RBPJ, RFWD3, RHOA, RIPK4, RNU5B-1, RNU6ATAC, ROR2, RPL10, SALL1, SALL4, SATB1, SC5D, SCARF2,
SCNM1, SF3B4, SHANK3, SHH, SHMT2, SIK3, SIN3A, SLC12A2, SLC12A6, SLC13A1, SLC39A8, SLX4, SMAD2, SMAD4, SMARCAD1, SMC1A, SMC3, SMO, SMOC1, SOX5, STAG1, SVBP, SYT1, TAF4, TBC1D32,
TBCK, TBR1, TBX15, TBX22, TCTN3, TELO2, TFAP2B, TM2D3, TMEM231, TOP2B, TP63, TRA2B, TRIO, TRMT5, TRRAP, TSHZ3, TTC21B, TTI2, TWIST1, TWIST2, TXNL4A, UBA2, UBE2A, UBE2T, WDPCP,
WDR19, WLS, WNT10B, WNT7A, XRCC2, ZMIZ1, ZNF699, ZRSR2

Exact source: HP:0001770
